# nucleus (part 3 of 4)

Organism: Drosophila melanogaster
Source: Gene Ontology annotations
Aspect: cellular component
Further genes annotated only to more specific terms: 533
Evidence codes: EXP inferred from experiment; HDA high-throughput direct assay; IBA biological aspect of ancestor; IC inferred by curator; IDA direct assay; IEA electronic annotation; IGI genetic interaction; IMP mutant phenotype; IPI physical interaction; ISM sequence model; ISS sequence or structural similarity; NAS non-traceable author statement; TAS traceable author statement

A membrane-bounded organelle of eukaryotic cells in which chromosomes are housed and replicated. In most cells, the nucleus contains all of the cell's chromosomes except the organellar chromosomes, and is the site of RNA synthesis and processing. In some species, or in specialized cell types, RNA metabolism or DNA replication may be absent.

Genes annotated directly, continued:
- Dp: is active in, IBA | located in, NAS PMID:15545624; HDA PMID:26896675; IEA
- gsb-n: is active in, IBA | located in, IDA PMID:3123319; IEA
- Hexim: located in, IDA PMID:22379134; IEA
- rdx: is active in, IBA | located in, IDA PMID:16740475; IDA PMID:21179535; IEA
- Rtca: is active in, IBA | located in, IDA PMID:25961792; IEA
- Xpac: located in, IDA PMID:7673233; IEA
- mrn (marionette): located in, IDA PMID:17339330; NAS PMID:29664212; IEA
- phyl: located in, IDA PMID:7859287; IEA
- E(z): is active in, IBA | located in, IDA PMID:11124122; IDA PMID:12408863; IDA PMID:29523653; EXP PMID:9012527; 1 more
- onecut: is active in, IBA | located in, IDA PMID:11025207; IEA
- HmgD: is active in, IBA | located in, IDA PMID:1373803; IEA
- Usp5: is active in, IBA | located in, HDA PMID:24292889
- IntS14: is active in, IDA PMID:39032490 | located in, IDA PMID:23097424; IEA
- crol: is active in, IBA | located in, IDA PMID:18614577; IEA
- CrebB: located in, IDA PMID:7651429; IEA
- crc: is active in, IBA | located in, IC PMID:22912598; IEA
- Stat92E: is active in, IBA | located in, IDA PMID:10764759; IDA PMID:12967563; IDA PMID:18424141; IDA PMID:19948068; 3 more
- Ak6: is active in, IBA | located in, IDA PMID:18294127; IEA
- elB: is active in, IBA | located in, IDA PMID:12117809
- Med: located in, EXP PMID:14534137; EXP PMID:18794353; IPI with Mad PMID:9502724; IDA PMID:9502733; 1 more
- wcd: located in, IDA PMID:19430468
- crp: is active in, IBA | located in, IDA PMID:10438607; HDA PMID:25294944; IDA PMID:25888431; IEA
- toe: is active in, IBA | located in, IDA PMID:18275947; IEA
- His1:CG33819: is active in, IBA | located in, EXP PMID:17827147; IEA
- bsk: is active in, IBA | located in, EXP PMID:18456458; IDA PMID:25836674; IEA
- tsu: located in, IDA PMID:11691839; IDA PMID:11743026; EXP PMID:12730685; IDA PMID:17628520; 2 more
- ncd: located in, IDA PMID:15958489
- Ada1-1: located in, IDA PMID:16980620; IDA PMID:21764853; EXP PMID:24493646; IEA
- dx: located in, IDA PMID:33555648
- gt: is active in, IBA | located in, IDA PMID:1576969; IDA PMID:1716553; IDA PMID:2026328; IEA
- Polr3K: located in, NAS PMID:33274328; IEA
- Atpalpha: located in, IDA PMID:8110464
- Ste:CG33237: located in, IDA PMID:19422836
- Skel: located in, IDA PMID:15356261
- Mlf: is active in, IBA | located in, IDA PMID:14622141; IDA PMID:17121541; IDA PMID:22411814; IDA PMID:28742844
- E(bx) (Enhancer of bithorax): located in, HDA PMID:26896675; IEA
- Rcd1 (Reduction in Cnn dots 1): located in, IDA PMID:18798690; IDA PMID:19942856; IDA PMID:20620954
- Eip75B: is active in, IBA | located in, IDA PMID:21981918; IEA
- EloC: located in, NAS PMID:24204884; IEA
- slp1: is active in, IBA | located in, IDA PMID:7926775; IEA
- Cap-D3: located in, IDA PMID:22496667; IEA
- rad50 (rad50): located in, EXP PMID:15296753; IMP PMID:16648644; IDA PMID:33556205; IEA
- pelo: located in, IDA PMID:30824860; IEA
- Crtc: is active in, IBA | located in, IDA PMID:15589160; IDA PMID:18460334; IDA PMID:39093699; IEA
- Clamp: located in, EXP PMID:23873939; IDA PMID:30718365; IEA
- salm: is active in, IBA | located in, IDA PMID:20562097; IDA PMID:21689070; IDA PMID:24173589; HDA PMID:26896675; 1 more
- tho2: located in, IDA PMID:21828100; IEA
- CG30020: is active in, IDA PMID:41758946; IBA | located in, IEA; ISS
- asRNA:CR46018: is active in, IDA PMID:34174242
- PCNA: located in, IMP PMID:10747065; IDA PMID:17087725; EXP PMID:9310333; IEA
- TfAP-2: is active in, IBA | located in, IDA PMID:17893729; IDA PMID:21343364; IEA
- Myb: is active in, IDA PMID:17403774; IBA | located in, NAS PMID:15545624; IDA PMID:18798690; NAS PMID:28522430; IEA
- Parp1: located in, EXP PMID:12183365; EXP PMID:12543974; EXP PMID:16219773; EXP PMID:17827147; 6 more
- JMJD7: located in, EXP PMID:28701701; IEA
- tal-1A: located in, EXP PMID:26383956; IEA
- Ubc6: located in, IDA PMID:21205821; IEA
- His2A:CG33814: is active in, IBA | located in, IDA PMID:10801889; EXP PMID:17827147; IEA
- Wdr82: located in, IDA PMID:21694722; IEA
- dhd: is active in, IBA | located in, IDA PMID:14579129; IDA PMID:27876811; IEA
- Atac3: is active in, IBA | located in, IDA PMID:22426530
- Moe (Moesin): colocalizes with, IDA PMID:20519583 | located in, IDA PMID:19592131; IDA PMID:28554770
- Nasp: is active in, IDA PMID:36930688 | located in, HDA PMID:24292889; IEA
- myo: located in, HDA PMID:26896675
- His1:CG33846: is active in, IBA | located in, EXP PMID:17827147; IEA
- Poxm (Pox meso): is active in, IBA | located in, IDA PMID:17942482; IEA
- SCCRO (Squamous cell carcinoma-related oncogene): is active in, IBA | located in, IDA PMID:26792857; ISS; IEA
- mip40: is active in, IDA PMID:21570388 | located in, NAS PMID:15545624; IDA PMID:17403774; NAS PMID:28522430
- dve: is active in, IBA | located in, IDA PMID:9732270; IEA
- Nprl3: located in, IDA PMID:24786828
- Kdm4B (Lysine demethylase 4B): is active in, IBA | located in, IDA PMID:28701701; ISS; IEA
- trem: is active in, IDA PMID:41758946; IBA | located in, IDA PMID:21383963; IEA
- Ste:CG33245 (Ste:CG33245): located in, IDA PMID:19422836
- Hira: located in, IDA PMID:17967064; IEA
- Paip2: is active in, IDA PMID:31001806
- Charon: located in, IDA PMID:27527593; IDA PMID:27631699
- TfIIFalpha: located in, IDA PMID:7596813; IEA
- Taf4: located in, IDA PMID:16895980; IDA PMID:7664336; IEA
- nub: located in, IDA PMID:11429282; IEA
- Myc: is active in, IBA | located in, IDA PMID:24173801; IDA PMID:25999153; EXP PMID:38225354; IEA
- chif: located in, NAS PMID:25451925; EXP PMID:34908116; IEA
- east: is active in, IBA | located in, IDA PMID:12665554
- Su(var)205: located in, IDA PMID:16675949; EXP PMID:17875665; EXP PMID:19181850; EXP PMID:20679394; 9 more
- Sfmbt: is active in, IBA | located in, IDA PMID:16618800; IEA
- IntS2: is active in, IDA PMID:39032490 | located in, ISS; IEA
- srl: is active in, IBA | located in, IDA PMID:19910925; IEA
- His2Av: is active in, IBA | located in, IDA PMID:10801889; EXP PMID:21444826; IEA
- His2A:CG33838: is active in, IBA | located in, IDA PMID:10801889; EXP PMID:17827147; IEA
- D12: is active in, IBA | located in, IDA PMID:22426530; IEA
- CtBP: is active in, IBA | located in, IDA PMID:16710294; IDA PMID:21078873; IEA
- topi (matotopetli): is active in, IDA PMID:21570388; IBA | located in, IDA PMID:17403774; IEA
- His1:CG33810: is active in, IBA | located in, EXP PMID:17827147; IEA
- Mat1: located in, NAS PMID:29664212; IEA
- mld: is active in, IBA | located in, IDA PMID:15882578; IDA PMID:18367553; IEA
- Nprl2: located in, IDA PMID:24786828
- ctrip: is active in, IDA PMID:40473626 | located in, ISS
- MED30: located in, NAS PMID:11090137; IDA PMID:12021283; IEA
- Dis3: is active in, IDA PMID:40991927 | located in, IDA PMID:16407406; IDA PMID:18708044; NAS PMID:26389589
- Irp-1A: located in, IDA PMID:31784520
- Hnf4: is active in, IBA | located in, IDA PMID:27514026; IEA
- LKRSDH: located in, IDA PMID:18695041
- Su(var)3-3: is active in, IBA | located in, IDA PMID:17434130; IDA PMID:21482791; IEA
- pAbp: is active in, IBA | located in, HDA PMID:24292889
- pb: is active in, IBA | located in, IDA PMID:2850265; IEA
- Saf-B: is active in, IBA | located in, IC PMID:15492211; IEA
- gcm: is active in, IBA | located in, IDA PMID:23276603; IDA PMID:7553843; IEA
- TP53INP: is active in, IBA | located in, IC PMID:20888228
- SCCRO4: is active in, IBA | located in, IDA PMID:26792857; IEA
- Rad60: located in, EXP PMID:26502056; IEA
- Pp2A-29B: is active in, IDA PMID:32966759; IDA PMID:39032490; IBA | located in, IEA
- Lint-O: is active in, IDA PMID:35993198; IBA
- Snup: located in, EXP PMID:23885126; IEA
- Spt5 (Spt5): located in, IDA PMID:20534440; IEA
- del: is active in, IDA PMID:23665227 | located in, IDA PMID:16616913; EXP PMID:28847004; IEA
- Prp39: is active in, IBA | located in, IC PMID:15492211; IEA
- CG12128: located in, EXP PMID:39671501; IEA
- cic: is active in, IBA | located in, IDA PMID:10652276; IDA PMID:11861482; IDA PMID:17255944; IDA PMID:26683696; 2 more
- wuho: is active in, IBA | located in, EXP PMID:16762337; IEA
- His2A:CG33844: is active in, IBA | located in, IDA PMID:10801889; EXP PMID:17827147; IEA
- CycB: is active in, IBA | located in, IDA PMID:15458643; IEA
- Kr-h1: is active in, IBA | located in, IDA PMID:29180716; IEA; ISS PMID:3096579
- Flacc: located in, IDA PMID:29535189; IDA PMID:29555755; IDA PMID:33846330; IEA
- Pdp1: is active in, IBA | located in, IDA PMID:10926776; IC PMID:9409684; IEA
- CG6999: located in, IC PMID:15492211
- p53: is active in, IBA | located in, IDA PMID:19153663; HDA PMID:26896675; IMP PMID:26996664; IEA
- grh: is active in, IBA | located in, IDA PMID:12466193; IDA PMID:20599892; IDA PMID:8543159; IEA
- asun: is active in, IDA PMID:39032490 | located in, IDA PMID:19357193; IDA PMID:23097424; IDA PMID:23904267; IEA
- trbl: is active in, IBA | located in, IDA PMID:23305818; IDA PMID:25329475; EXP PMID:29025897; IEA
- wcy: is active in, IBA | located in, IDA PMID:26812014; IEA
- Cdc27: located in, IDA PMID:17519285; IEA
- Kdm2: is active in, IBA | located in, IDA PMID:25016215; IDA PMID:28701701; IDA PMID:30233643; IEA
- Chd1: is active in, IBA | located in, EXP PMID:8692958; IEA
- Nurf-38: located in, IDA PMID:9784495; IEA
- CG14641: located in, IC PMID:15492211; IEA
- Srrm1: located in, IDA PMID:24907259; IEA
- E(spl)mgamma-HLH: is active in, IBA | located in, IMP PMID:28899667; IEA
- Arglu1: located in, IDA PMID:36533631; IEA
- Smyd4-2: is active in, IBA | located in, IDA PMID:18714374
- SmB: located in, IDA PMID:17164419; IDA PMID:20659974; ISS; IEA
- RfC38: is active in, IBA | located in, NAS PMID:24204884; IEA
- ninaC: located in, IDA PMID:25822849; IEA
- Nup154: located in, IDA (part of invertebrate nurse cell) PMID:17410542; IDA PMID:22718353; IDA PMID:9732281; IEA
- E(spl)mbeta-HLH: is active in, IBA | located in, IMP PMID:28899667; IEA
- spel1: is active in, IBA | located in, NAS PMID:10077620; IEA
- glu: located in, IDA PMID:11267866; IEA
- Vdup1: located in, IDA PMID:18262515
- slou: is active in, IBA | located in, IDA PMID:10498687; IDA PMID:1980118; IEA
- Ste:CG33236: located in, IDA PMID:19422836
- Rcc1: located in, IDA PMID:15136144; IDA PMID:2022188; IEA
- Top3alpha: is active in, IBA | located in, IDA PMID:20308575; IEA
- Psf2: located in, IDA PMID:16798881; IEA; ISS
- Dbp45A: is active in, IBA | located in, IC PMID:15492211; IEA
- alphaTub84B: located in, HDA PMID:24292889
- upSET: located in, IDA PMID:23177352; IEA
- Hr83 (Hormone receptor 83): is active in, IBA | located in, IDA PMID:27514026; IEA
- cutlet: is active in, IBA | located in, IDA PMID:11161570; IEA
- ich: is active in, IBA | located in, IMP PMID:29309404; ISS; IEA
- CG10445: is active in, IBA | located in, IC PMID:15492211
- disco: is active in, IBA | located in, IDA PMID:1901263; IEA
- Spt6: located in, IDA PMID:17174895; IEA
- MED10: located in, NAS PMID:11090137; IEA
- His1:CG33849 (histone H1): is active in, IBA | located in, EXP PMID:17827147; IEA
- caz: is active in, IBA | located in, IDA PMID:21881207; IDA PMID:30209068; IDA PMID:7623847; IEA
- gce: is active in, IBA | located in, IC PMID:11404084; IEA
- Atxn7: located in, EXP PMID:20008933; IDA PMID:21764853; EXP PMID:24493646; IEA
- Tbp: located in, IDA PMID:2194666; ISS; IEA
- Dpit47: is active in, IBA | located in, IDA PMID:11493638; IEA
- Hsp27: is active in, IBA | located in, HDA PMID:24292889
- mbl: located in, IDA PMID:20652497; IDA PMID:23118342; IDA PMID:9334280; IEA
- Rpp20 (Ribonuclease P protein subunit p20): is active in, IBA | located in, IDA PMID:14715275; NAS PMID:31287870
- Nap1: is active in, IBA | located in, IDA PMID:25228646; IDA PMID:8649423; IEA
- SNCF: located in, IDA PMID:14597169
- His2A:CG33826: is active in, IBA | located in, IDA PMID:10801889; EXP PMID:17827147; IEA
- Elp3: is active in, IBA | located in, EXP PMID:22153374; IEA; ISS PMID:17179074
- Polr2E: located in, NAS PMID:33274328; IEA
- vig: is active in, IBA | located in, IDA PMID:19584931
- Cul1: is active in, IBA | located in, IDA PMID:12737805
- His1:CG33804: is active in, IBA | located in, EXP PMID:17827147; IEA
- shv: located in, EXP PMID:27191715; IEA
- egg (eggless): is active in, IBA | located in, IDA PMID:17164421; IDA PMID:19750210; IEA
- Deaf1: is active in, IBA | located in, IDA PMID:8617243; IEA
- JMJD6: is active in, IBA | located in, IDA PMID:17522160; IDA PMID:28701701; ISS; IEA
- FoxL1: is active in, IBA | located in, IDA PMID:27618755; IEA
- RfC3: is active in, IBA | located in, NAS PMID:24204884; IEA
- PolA2: located in, EXP PMID:7592543; ISS; IEA
- mof: located in, IDA PMID:20620954; IEA
- CG4119: located in, IC PMID:15492211; IEA
- ftz-f1 (ftz transcription factor 1): located in, IDA PMID:1732738; IEA
- eIF4A: located in, IC PMID:15492211; HDA PMID:24292889
- ind (intermediate neuroblasts defective): is active in, IBA | located in, IDA PMID:9832510; IEA
- wdn: is active in, IBA | located in, IDA PMID:1592256; HDA PMID:26896675; IEA
- Mnat9: located in, EXP PMID:33479178; IEA
- ph-p: is active in, IBA | located in, IDA PMID:11172718; IDA PMID:14630938; IDA PMID:16530043; IDA PMID:16618800; 1 more
- Sin3A: located in, IDA PMID:11080159; IDA PMID:18816856; IEA
- dgt1: located in, IDA PMID:20620954; IEA
- CG45071: is active in, IBA | located in, IDA PMID:23459760; IEA
- p23: is active in, IBA | located in, IDA PMID:21383842
- Atac1: located in, IDA PMID:16980620; IDA PMID:22426530; IEA
- Ssl1 (Suppressor of stem-loop mutation): located in, NAS PMID:29664212; IEA; ISS PMID:10908585
- MED28: located in, NAS PMID:11090137; IDA PMID:12021283; IEA
- lncRNA:Vinr: is active in, IDA PMID:31917956
- mask: located in, HDA PMID:26896675; IEA
- nclb (no child left behind): is active in, IBA | located in, IDA PMID:21752937; IEA
- MED22: located in, NAS PMID:11090137; IDA PMID:12021283; IEA
- fkh: is active in, IBA | located in, IDA PMID:19253394; IDA PMID:23578928; IDA PMID:2566386; IDA PMID:7882975; 1 more
- bol: located in, IDA PMID:9882490; IEA
- Whamy: located in, IDA PMID:22275148
- Chi: is active in, IBA | located in, IDA PMID:10751171; NAS PMID:28296634; IEA
- TfIIEalpha: located in, IDA PMID:9012800; IEA
- Art4: located in, IDA PMID:14705965; IDA PMID:17459088; IEA
- regucalcin (regucalcin): is active in, IBA | located in, IDA PMID:30885036
- fl(2)d: is active in, IBA | located in, IDA PMID:10790389; TAS PMID:11156988; IDA PMID:12444081; IDA PMID:18245840; 6 more
- HDAC1: located in, IDA PMID:11080159; IDA PMID:11124122; IDA PMID:12408863; EXP PMID:12533794; 5 more
- Sgf11: located in, IDA PMID:21764853; IEA
- atos: is active in, IDA PMID:35319107 | located in, EXP PMID:35319107; IEA
- lab: is active in, IBA | located in, IDA PMID:1973634; IEA
- D19B: is active in, IDA PMID:41758946; IBA | located in, IEA
- bab1: is active in, IBA | located in, IDA PMID:11973274; IEA
- okr: is active in, IBA | located in, IDA PMID:9732269; IEA
- Dfd: located in, IDA; IDA PMID:12202035; IDA PMID:9878063; IEA
- Meics: located in, IDA PMID:11472846; IEA
- mRpL4: is active in, IDA PMID:37009823
- Ing5 (Inhibitor of growth family member 5): is active in, IBA | located in, EXP PMID:27198229; IEA
- AMPKalpha: is active in, IBA | located in, IDA PMID:12093363
- Mst77F (Male-specific transcript 77F): located in, IDA PMID:15988027
- Mocs2B: located in, EXP PMID:18327268; IDA PMID:22426530; IEA
- Yeti: located in, IDA PMID:24652835; IEA
- hid (head involution defective): located in, IDA PMID:21035895
- CG13321 (uncharacterized protein): located in, IDA PMID:30885036
- schlank: located in, IDA PMID:26950647; IEA
- Gug: is active in, IBA | located in, IDA PMID:11792320; IEA
- BEAF-32: is active in, IBA | located in, IDA PMID:41758946; IDA PMID:9001253; IEA
- Cfp1: located in, IDA PMID:21694722; IEA
- Atac2: located in, IDA PMID:22426530
- Rpp30: located in, NAS PMID:31287870; IEA
- RpS7: located in, HDA PMID:24292889
- z: located in, IDA PMID:14630938; IDA PMID:2853686; IEA
- Pen (Pendulin): is active in, IBA | located in, IDA PMID:7790350; IEA
- sov: is active in, IBA | located in, IDA PMID:31558581
- Bro: located in, IDA PMID:8622696; IEA
- hd: is active in, IBA | located in, IDA PMID:15854909; IEA
- Set2: is active in, IBA | located in, IDA PMID:17560546; IEA
- mbf1: is active in, IBA | located in, IDA PMID:15306851
- hyx: located in, IDA PMID:19885390; NAS PMID:29078288; IEA
- chn: is active in, IBA | located in, IC PMID:15703278; HDA PMID:26896675; IEA
- bora: is active in, IBA | located in, IDA PMID:16890155; IEA
- Mlp60A (Muscle LIM protein at 60A): located in, IDA PMID:8595880; IEA
- Taf1: located in, IDA PMID:16895980; IDA PMID:7664336; IEA
- rno: is active in, IBA | located in, IDA PMID:14704181; IEA
- Polr3C: located in, NAS PMID:33274328; IEA
- His1:CG31617: is active in, IBA | located in, EXP PMID:17827147; IEA
- crm: is active in, IBA | located in, IDA PMID:9310333; IEA
- TTLL3B: located in, IDA PMID:19524510; IEA
- polo: is active in, IDA PMID:35140224; IBA
- spen: is active in, IBA | located in, IDA PMID:10556062; IDA PMID:10704397; IDA PMID:12783785; IEA
- Hsf: is active in, IBA | located in, IDA PMID:12556495; IDA PMID:16929308; IDA PMID:1899357; IEA
- arm: is active in, IBA | located in, IDA PMID:12556495; IDA PMID:15024404; IDA PMID:15043810; IDA PMID:21471006; 1 more
- p47: is active in, IBA | located in, HDA PMID:24292889; IEA
- ohgt: is active in, IBA | located in, IDA PMID:27702999; ISS; IEA
- SoxN: is active in, IBA | located in, IDA PMID:15788563; IEA
- hth: is active in, IBA | located in, IDA PMID:20634319; IDA PMID:24075905; IDA PMID:9346235; EXP PMID:9450936; 3 more
- dpn: is active in, IBA | located in, IDA PMID:1427077; IMP PMID:28899667; IEA
- Tlk: is active in, IBA | located in, IDA PMID:14561777; IEA
- Top1: located in, IDA PMID:10885744; IDA PMID:6294622; IDA PMID:9632819; IEA
- velo: is active in, IBA | located in, IDA PMID:22699913; IDA PMID:34330981
- PpN58A: is active in, IBA | located in, IDA PMID:9765603
- kay: is active in, IBA | located in, IDA PMID:11509232; IDA PMID:15936337; IDA PMID:2116361; IEA
- seq (sequoia): located in, TAS PMID:12744843; IDA PMID:21693579
- e(y)3: is active in, IBA | located in, IDA; IDA PMID:15616585; IEA
- slbo: is active in, IBA | located in, IDA PMID:1459454; IEA
- mael: is active in, IBA | located in, IDA PMID:12538514; IDA PMID:19758565; EXP PMID:23159368; EXP PMID:23913921; 1 more
- Mt2: is active in, IBA | located in, IDA PMID:12944428
- mod(mdg4): is active in, IBA | located in, IDA PMID:10790390; EXP PMID:11106742; EXP PMID:11350941; EXP PMID:15574329; 8 more
- Prx5: located in, IDA PMID:19128239
- Nnf1b: located in, NAS PMID:26911623
- dj-1beta: is active in, IBA | located in, EXP PMID:16203113; IEA
- Spt20: located in, EXP PMID:20008933; IDA PMID:21764853; EXP PMID:24493646; IEA
- Poxn: is active in, IBA | located in, IDA PMID:1348214; IEA
- comr: is active in, IDA PMID:21570388 | located in, IDA PMID:12490562; IDA PMID:17403774
- Rad9: located in, IDA PMID:22666434; IEA
- ouib: is active in, IBA | located in, IC PMID:26658797; IEA
- EloA: located in, IDA PMID:15509793; IDA PMID:15611125; NAS PMID:24204884; IEA
- CG15356: located in, IDA PMID:20566628; IEA
- Sce: located in, IDA PMID:14630938; IDA PMID:14669021; IEA
- idc: is active in, IDA PMID:41758946; IBA | located in, IEA; ISS
- Gcn5: located in, IDA PMID:16980620; IDA PMID:21764853; IDA PMID:22426530; IDA PMID:30715476; 1 more
- CG7483: located in, IDA PMID:14973490; IEA
- Ipo9: located in, EXP PMID:33632744; IEA
- Fcp1: located in, IDA PMID:19632310; IEA
- Doa: is active in, IBA | located in, IDA PMID:11014821; IC PMID:15492211; IEA
- Gclc: located in, IDA PMID:19036725
- mus304: located in, NAS PMID:10559981
- Brd8: located in, NAS PMID:32432549; IEA
- Spt3: located in, IDA PMID:16980620; IDA PMID:21764853; EXP PMID:24493646; IEA
- MED16: located in, NAS PMID:11090137; IEA
- RecQ5: is active in, IBA | located in, IDA PMID:10471747; IEA
- Polr3H: located in, NAS PMID:33274328; IEA
- mle: located in, EXP PMID:1653648; IDA PMID:18360693; IEA
- Drice: located in, IDA PMID:21035895
- D: is active in, IBA | located in, IDA PMID:9622621; IEA
- dnc: located in, IDA PMID:28076795
- PolA1: located in, IDA PMID:1429896; EXP PMID:6403945; EXP PMID:9858578; IEA
- NC2beta: located in, IDA PMID:11062130; EXP PMID:18327268; IDA PMID:22426530; IEA
- dup: is active in, IBA | located in, IDA PMID:10898791
- Hsc70-4: is active in, IBA | located in, HDA PMID:24292889; IEA
- His2A:CG33832: is active in, IBA | located in, IDA PMID:10801889; EXP PMID:17827147; IEA
- msl-2: located in, EXP PMID:21551218; EXP PMID:7781064; IEA
- jumu: is active in, IBA | located in, IDA PMID:10887088; IDA PMID:27514026; IEA
- zfh1: is active in, IBA | located in, IDA PMID:1680377; IEA
- SREBP: is active in, IBA | located in, IDA PMID:9632664; IEA
- mats: is active in, IBA | located in, IDA PMID:18245354; IEA
- eIF3d1: located in, IDA PMID:18797514
- Nup98-96: located in, IMP PMID:20144760; IDA PMID:25197089; IDA PMID:28366641; IEA
- His2A:CG33835: is active in, IBA | located in, IDA PMID:10801889; EXP PMID:17827147; IEA
- TBPH: located in, IDA PMID:21673800; IDA PMID:23307927; IDA PMID:23727833; IDA PMID:26276811; 1 more
- CG6700: is active in, TAS PMID:41807109; IBA
- mdlc (midlife crisis): located in, IDA PMID:24026126
- ems: is active in, IBA | located in, IDA PMID:17314131; IEA
- MED20: located in, NAS PMID:11090137; IDA PMID:12021283; IEA
- gw: located in, IDA PMID:26930655
- Ssdp: is active in, IBA | located in, IDA PMID:12642495; NAS PMID:28296634
- Pif1A: located in, IDA PMID:30741974
- fs(1)h: is active in, IDA PMID:41758946; IBA | located in, IDA PMID:17690245; IDA PMID:25184680; HDA PMID:25294944
- tap: is active in, IBA | located in, IDA PMID:9210583; IEA
- Irp-1B (Iron regulatory protein 1B): located in, IDA PMID:31784520
- Ste:CG33241: located in, IDA PMID:19422836
- Top2: is active in, IBA | located in, IDA; EXP PMID:10751154; IDA PMID:10885744; IDA PMID:11139335; 4 more
- toc: is active in, IBA | located in, IDA PMID:10640714
- CkIIalpha-i1: is active in, IBA | located in, ISM PMID:11827180
- Sym: located in, IDA PMID:18042462; IEA
- Ste:CG33243: located in, IDA PMID:19422836
- lin: located in, IDA PMID:10837029; IEA
- Taf3: located in, IDA PMID:11438666; IDA PMID:11543621; IDA PMID:18367161; IEA
- not (non-stop): located in, IDA PMID:21764853; IEA
- tsh: is active in, IBA | located in, IDA PMID:19097089; IDA PMID:8951796; IDA PMID:9707400; IEA
- mRNA-cap: located in, IDA PMID:28588207; ISS; IEA
- Cf2: is active in, IBA | located in, IDA PMID:12204268; IDA PMID:1411512; IDA PMID:18160709; IDA PMID:20520827; 4 more
- Art8: is active in, IBA | located in, IDA PMID:22053083
- cdm: located in, NAS PMID:17287812; NAS PMID:20122403; IEA
- MED4: located in, NAS PMID:11090137; IDA PMID:12021283; IEA
- dany: located in, IDA PMID:27436041; IEA
- snoRNA:U3:9B: is active in, IDA PMID:40737091
- Jig (Jig): is active in, IDA PMID:37144466
- holn1 (hole-in-one): located in, IDA PMID:22140578; IEA
- lqfR: located in, IDA PMID:23029494
- Lkb1: located in, IDA PMID:17507418; IEA
- e(y)2: located in, IDA PMID:11438676; IDA PMID:17643381; IDA PMID:21764853; IDA PMID:27016737; 1 more
- Daxx: is active in, IBA | located in, IDA PMID:23593018; IEA
- Axn (Axin): is active in, IBA | located in, IDA PMID:14981260
- Rsph3: located in, IDA PMID:31281031
- lbl: is active in, IBA | located in, IDA PMID:9006070; IEA
- Brr2: located in, IC PMID:15492211; IDA PMID:24722212; ISS; IEA
- MED7: located in, NAS PMID:11090137; IEA
- sle: located in, IDA PMID:15848394
- Ssrp: is active in, IMP PMID:31242411 | located in, NAS PMID:10199952; EXP PMID:12934007; IDA PMID:19605348; IEA
- Fancd2: is active in, IBA | located in, IC PMID:21865299; IEA
- CG2577: is active in, IBA | located in, IDA PMID:16987508
- Polr3F: located in, NAS PMID:33274328; IEA
- Acf: located in, NAS PMID:10385622; IDA PMID:11447119; IDA PMID:20843858; IEA
- DMAP1: located in, IDA PMID:24947515; NAS PMID:32432549; IEA
- CG5274: is active in, IDA PMID:39032490 | located in, IEA
- ac: located in, IDA PMID:1618155
- SmD3: located in, HDA PMID:25294944; ISS; IEA
- ATPCL: located in, IDA PMID:31019471
- CG11360: located in, IC PMID:15492211; IEA
- glob2: located in, ISM PMID:16420471
- Kdm3: located in, EXP PMID:28701701; EXP PMID:29339751; IEA; ISM PMID:19786080
- Ste:CG33239: located in, IDA PMID:19422836
- Xrp1: located in, IDA PMID:30209068
- repo: is active in, IBA | located in, IDA PMID:17646657; IDA PMID:21302253; IDA PMID:7768175; IEA
- dre4: is active in, IMP PMID:31242411 | located in, IDA PMID:17174895; IDA PMID:19605348; IEA
- org-1: is active in, IBA | located in, IC PMID:15582779; IEA
- moon: located in, EXP PMID:28847004; IEA
- asf1: is active in, IBA | located in, EXP PMID:12381660; IEA
- Ulp1: is active in, IBA | located in, IDA PMID:22699913
- run: is active in, IBA | located in, IDA PMID:20462957; IDA PMID:2249771; IEA
- Polr2M: located in, NAS PMID:33274328; IEA
- SCAR: located in, IDA PMID:22275148
- Zif: is active in, IDA PMID:41758946; IBA | located in, IDA PMID:21074726; IEA
- Tip60 (Tat interactive protein 60kDa): located in, IDA PMID:15528408; IDA PMID:19949809; IDA PMID:29654189; EXP PMID:32432549; 1 more
- GATAe: is active in, IBA | located in, IDA PMID:21764853; IEA
- mEFG1: located in, IDA PMID:21364917
- Klp61F (Kinesin-like protein at 61F): is active in, IBA | located in, IDA PMID:9885249
- beag: is active in, IBA | located in, IDA PMID:22593074; IEA
- MED8: located in, NAS PMID:11090137; IEA
- Keap1: located in, IDA PMID:23408904; IEA
- Rbp1: located in, IDA PMID:12134081; IDA PMID:1340470; IEA
- elfless: is active in, IBA | located in, IDA PMID:19077536
- Cdk7: is active in, IBA | located in, IDA PMID:12853965; NAS PMID:29664212; IEA
- Asciz: is active in, IBA | located in, IDA PMID:27861562
- rump: is active in, IBA | located in, IDA PMID:18234721
- ix: located in, NAS PMID:11090137; IEA
- mrt: located in, IDA PMID:30208321
- ttk: is active in, IBA | located in, IDA PMID:10215623; IDA PMID:1372245; IDA PMID:15306652; IDA PMID:29276156; 1 more
- Mnn1: located in, IDA PMID:16930585; IEA
- Tgi: located in, IDA PMID:23999857
- Cdc6: is active in, IBA | located in, IDA PMID:15923658; IEA
- Nelf-E (Negative elongation factor E): located in, IDA PMID:15741180; IDA PMID:20534440; IEA
- RPA3: located in, IDA PMID:23407946; IEA
- mad2: located in, IDA PMID:15075237; IDA PMID:19273613; IEA
- MED27: located in, NAS PMID:11090137; IDA PMID:12021283; IEA
- Mcm10: located in, IDA PMID:24686397; IEA; ISS
- Smu1: located in, IDA PMID:22593074; IEA
- lds: is active in, IBA | located in, IDA PMID:1916263; IEA
- Rrp4: located in, NAS PMID:26389589; IEA
- nej: located in, IDA PMID:10774723; IDA PMID:11854460; IDA PMID:14979030; IEA
- Mcm2 (Minichromosome maintenance 2): is active in, IBA | located in, IDA PMID:16798881; IEA; ISS
- rux: located in, IDA PMID:10607563; IDA PMID:11027291
- atms: located in, NAS PMID:29078288; IEA
- ase: located in, IDA PMID:8565817
- Ptp61F: is active in, IDA PMID:41038461; IBA | located in, IDA PMID:8463208; IEA
- CG33557: is active in, IBA | located in, IC PMID:11404084; IEA
- sna: is active in, IBA | located in, IDA PMID:1533042; IEA; ISS PMID:1533042
- sqd: located in, EXP PMID:10197986; IDA PMID:10984439; TAS PMID:11700288; IC PMID:15492211; 5 more
- Akt: located in, IDA PMID:17079271
- tef: located in, EXP PMID:11139508; EXP PMID:16816414; IEA
- sob: is active in, IBA | located in, IEA; ISS PMID:8878683
- scra: located in, IDA PMID:7559773; IDA PMID:9013326; IEA
- oc: is active in, IBA | located in, IC PMID:20732315; IEA
- Spt7: located in, IDA PMID:16980620; EXP PMID:20008933; IDA PMID:21764853; EXP PMID:24493646; 1 more
- Ste:CG33238: located in, IDA PMID:19422836
- Sirt2: is active in, IDA PMID:34100717; IBA | located in, EXP PMID:16219773; IEA; ISS PMID:10873683

Identifier: GO:0005634
Synonyms: cell nucleus
Parent terms: is a intracellular membrane-bounded organelle
Child terms with annotated genes: nuclear envelope (170); nuclear microtubule (1); nuclear lumen (1064); nuclear inclusion body (1); germ cell nucleus (23); pronucleus (2); nuclear protein-containing complex (957)
